Organism: Homo sapiens
Source: Enrichr library Rare Diseases GeneRIF Gene Lists
Set type: genes associated with a disease
Resource: https://www.ncbi.nlm.nih.gov/gene/about-generif

Genes (12):
MIR15A RB1 IL6 TRIM13 ZIC2 FGF14 AICDA EFNB2 GPC5 NRAS MIR16-1 SPRY2

Gene set: Chromosome 13q deletion
